ITCH E3 ubiquitin ligase deficiency
Homo sapiens, Enrichr library Rare Diseases AutoRIF ARCHS4 Predictions

Set type: genes associated with a disease
Resource: https://amp.pharm.mssm.edu/geneshot/

Genes (200):
TGFB1, JUNB, TCIRG1, RNF166, IL17RA, GNAI2, CD5, FOSL2, DOCK10, ISY1-RAB43, CYLD, TMEM127, RELB, TNFRSF1B, HECA, PPP6R1, PTPRC, ADGRE5, CRTC2, CD4, MAP3K3, CHST11, PRKCH, ARHGAP4, TNFAIP8,
NINJ1, BCL3, STAT5A, IKZF1, SLC12A6, PCNX1, ETS1, DOCK2, CMTR1, BTG1, RELT, GAK, CDC42SE1, RBL2, SUN2, MBNL1, SEPTIN9, NCF2, EHBP1L1, HELZ2, IRF1, TYK2, KDM6B, PILRA, LAPTM5,
GMIP, MSN, CCDC88C, ARHGAP27, ARHGAP30, IL4R, HLA-A, XPO6, PPP1R18, PIK3R5, NLRC5, IGF2R, ZNFX1, HLA-B, RASA3, ARHGAP25, PIM3, LCP1, VAV1, AKNA, CSRNP1, ARHGAP45, RIN3, MCL1, TAGAP,
NFKB1, IL10RA, TRAPPC14, DNM2, TRIM22, CD53, RAPGEF1, SH3BP1, CD6, ARAP1, TEP1, DENND4B, SETD1B, RNF169, CYTH1, AOAH, THEMIS2, HIVEP2, BTN3A1, EHD1, NFKB2, FURIN, CARD11, GRK6, MYO9B,
SF1, RUNX3, LILRB2, TMC8, LITAF, HLA-E, LRCH4, GVINP1, NOD2, APOL6, SMAP2, ANAPC2, HCLS1, NCKAP1L, TLN1, AC013264.1, SLFN5, KLF13, MAPKAPK2, TNFRSF14, ARHGEF1, WIPF1, ZNF592, ZAP70, GBP2,
TAP1, ELL, STX11, RAB35, GRK2, LCP2, DENND1C, RASSF5, STK4, TMC6, TLR2, GRAMD1A, RASAL3, VASP, CYTH4, MGAT1, WAS, ADCY7, ELF4, CSK, MYH9, TNIP1, ITK, SSH2, SBNO2,
RASGRP2, RNF213, KDM7A, MAN2B1, KDM2A, TBC1D2B, ABCC1, CORO1A, MLLT6, AP5B1, HCK, NBEAL2, JAK3, N4BP1, PIK3CD, PSD4, FBRS, ITGAL, FMNL1, DOCK8, KIAA0040, PTPRJ, OGFR, TRAPPC10, ARID5A,
TRIM25, ADAR, GPSM3, PTPN1, IL7R, SMCR8, LYN, PACS1, ARHGEF2, KHNYN, MX2, STK10, PARP14, WDR81, AKAP13, RNF19B, ARHGEF18, TRAF1, PLCB2, PPM1M, MYO1G, SMG1, STAT6, EML3, ZC3H12A
